abnormal kidney mesenchyme morphology
Mus musculus, Mouse Genome Informatics, Mammalian Phenotype annotations of single-gene genotypes

any structural anomaly of the embryonic connective tissue made up of loosely aggregated mesenchymal cells, supported by interlaminar jelly, that gives rise to the developing kidney

Identifier: MP:0010985
Parent terms: is a abnormal kidney development
Child terms with annotated genes: abnormal metanephric mesenchyme morphology (25); abnormal mesonephric mesenchyme morphology (3); abnormal nephrogenic mesenchyme morphogenesis (5)

Genes whose perturbation gives this phenotype (7):
- Ptgs2 (prostaglandin-endoperoxide synthase 2): Ptgs2<tm1Jed>/Ptgs2<tm1Jed> PMID:7477380; Ptgs2<tm1Unc>/Ptgs2<tm1Unc> PMID:12428686
- Ret (ret proto-oncogene): Ret<tm1Cos>/Ret<tm1Cos> PMID:8114940
- Bmp4 (bone morphogenetic protein 4): Bmp4<tm2Blh>/Bmp4<+> PMID:10749566
- Bmp7 (bone morphogenetic protein 7): Bmp7<tm1.2Dgra>/Bmp7<tm1.2Dgra> PMID:19247966
- Sall1 (spalt like transcription factor 1): Sall1<tm1Ryn>/Sall1<tm1Ryn> PMID:20439720
- Bcl2 (B cell leukemia/lymphoma 2): Bcl2<tm1Dlo>/Bcl2<tm1Dlo> PMID:19651893
- Tcf21 (transcription factor 21): Tcf21<tm1Jrt>/Tcf21<tm1Jrt> PMID:10572052

Further genes annotated to more specific terms (21):
- Pbx1 (pre B cell leukemia homeobox 1)
- Mycn (Mycn proto-oncogene, bHLH transcription factor)
- Foxd1 (forkhead box D1)
- Fgfrl1 (fibroblast growth factor receptor-like 1)
- Grem1 (gremlin 1, DAN family BMP antagonist)
- Ilk (integrin linked kinase)
- Fras1 (Fraser extracellular matrix complex subunit 1)
- Emx2 (empty spiracles homeobox 2)
- Amer1 (APC membrane recruitment 1)
- Lgr4 (leucine-rich repeat-containing G protein-coupled receptor 4)
- Eya1 (EYA transcriptional coactivator and phosphatase 1)
- Wt1 (WT1 transcription factor)
- Pax2 (paired box 2)
- Lrp4 (low density lipoprotein receptor-related protein 4)
- Gdnf (glial cell line derived neurotrophic factor)
- Wnt4 (WNT family member 4)
- Trps1 (transcriptional repressor GATA binding 1)
- Osr1 (odd-skipped related transcription factor 1)
- Ctnnbip1 (catenin beta interacting protein 1)
- Cdh4 (cadherin 4)
- Dlg1 (discs large MAGUK scaffold protein 1)
